GO0035051 cardiac cell differentiation
Rattus norvegicus, miEAA, miRWalk GO mature

microRNAs (3):
rno-miR-499-5p, rno-miR-25-3p, rno-miR-92b-3p
